Set: EGR1 (mouse)
Organism: Mus musculus
Source: Enrichr library TRANSFAC and JASPAR PWMs
Set type: genes with a predicted binding motif of a transcription factor near the promoter
Resource: http://jaspar.genereg.net/html/DOWNLOAD/

Genes (1616):
Podxl, Vps8, Agps, Septin5, Dixdc1, Heca, Meis1, Fbxw15, Fgf8, Trim8, Gnb4, Tspan2, Tbc1d24, Slc7a2, Atg3, Esrra, Ubash3b, Trim47, Hsd17b12, Phox2a, Prap1, Cbfa2t2, Tbc1d2b, Snord116l2, H2az1,
Zfpm1, Lrba, Rai1, Sez6, Pura, Smim7, Lrrc24, Rac1, Fgd1, Jkamp, 1110059G10Rik, Crygc, Hic1, Trabd, Tacc1, Tsen34, Tsc22d1, Cep250, Cyb5d1, Ano10, Rcor3, Il17d, Chmp1b, Stk17b, Atf3,
Mia2, Gm527, BC005624, Ankrd60, Onecut3, Fhl1, D630045J12Rik, Asf1b, Adamts7, Kctd9, Pds5a, Angel2, Phyhipl, Rock1, Vapa, Trim40, Icosl, Cacna2d1, Mbd3, Klf3, Sertad2, Vat1, Inppl1, Acot1, Lmf2,
Tmcc3, Rps16, Pgrmc2, Klhl21, Npepps, Metap1, Grin1, Ppib, Rai2, Fsd1l, Sptbn4, Sox5, Zfp787, Per3, Mageb4, Fbxo11, Ugp2, Styx, Slk, Slitrk4, Ascc1, Rims2, Ppm1a, Fndc3b, Cux1,
Nfkb1, Hadh, Erc1, AI661453, Hoxd1, Smad4, Garin1a, Fchsd2, Fgf13, Sdf4, Or10al3, Arln, Rae1, Ryk, Tmod3, Kcnk9, Rgs5, Rims1, B4galt2, Ntf3, Rdm1, Mcmbp, Spin1, Kif15, Atp6v1g3,
Ptprj, Barhl2, Gnb1, Dpysl4, Nol9, Rab22a, Dipk1b, Cep68, Grik3, Senp5, Drc11, Insyn1, Slc25a23, Tmem174, Gata1, Abcd3, Oxct2b, Macf1, Pde8b, Reps2, Arf5, Ptges3, Gpc4, Nrtn, Atl2,
LOC100233207, Ankrd46, Meioc, Tmem117, Trim62, Shf, Vps9d1, Ybx2, Spint1, Iba57, Rab10, Spats2, Pgbd5, Dhx15, Icam5, Sorcs3, Cbx3, Alyref, Brd3, Rrad, Apol8, Cdx1, Hoxd11, Shisa9, Clec16a,
Med22, Dmxl2, Gpr61, Zfp276, Rpl7a, Fam20b, Cdca4, Snapc1, Rnf145, Vav2, Bcor, Pdlim7, Ubr5, Ralbp1, Ubqln1, Phospho1, Pard6b, Ctbp1, Cdv3, Hes1, Slc7a5, Cd207, Srbd1, Lsm1, Gltp,
Klf16, Fam3c, Rabep1, Mmgt1, Ttc28, Nup58, Spire2, Six2, Ptpn4, Mbnl1, Mctp1, Ss18l1, Camsap1, N28178, Snx12, Naa40, Cdh4, Lsm14b, Csf3r, Ppp2r5a, Acot13, Cand1, Pcdh17, Trio, Ddx50,
Cdc25a, Kctd20, Igf2bp1, Cdk13, Slc6a4, Hhex, Maco1, Ntan1, Afdn, Lamb1, Hfm1, Serf1, Spring1, Mtmr3, Irs1, Gng13, Kctd15, Metrnl, Wdr18, Mrpl39, Cdkn3, Mllt6, Trarg1, Tgif1, Syndig1,
Plekhf2, Pop5, Eml4, Plxnd1, Tent5a, Pcbp1, Kctd1, Wnt11, Gas2, Traf3, Kcnq3, Pgp, Oxct2a, Shb, Slc25a39, Ube2e3, Trim13, Far1, Smarcc2, Fbxo3, Nfkb2, Tfap2a, Smarca4, Ttll1, Svbp,
Mrpl53, Ddx54, Plagl2, Phf2, Fbxl4, Adarb2, Crlf2, Lin7b, Smarca5, Dlx3, Sirt1, Fhl4, Baiap2l1, Cntfr, Btbd3, Dlgap1, Cd24a, Insm1, Abhd15, Prcp, Atp9b, Nrep, Zbtb14, Paip1, Fam98b,
Zbtb17, Primpol, Mdga1, Sik1, Zc2hc1c, Zfp28, Cbx2, Pop4, Mcm2, Slc44a3, Tmem200b, Tead1, Paqr4, Gnptab, Wbp4, Sap130, Kctd12, Mzt1, Pgbd1, Kbtbd13, Hp1bp3, Ptbp2, Mef2d, Klf10, Adcy2,
Axin1, Jak2, Limd2, Setd5, Gna13, Emx1, Chmp4b, Crem, Zmym2, Nek8, Lrp2, P3h4, Kif2a, Isyna1, Qki, Pten, Dstn, Tesc, Zfp395, Prrc2b, Sh2d5, Kcnv1, Sanbr, Usp34, Tas2r144,
Map7, Agap3, Psma7, Or8c8, Appbp2, Zfyve28, Ubap2l, Ndufb11, Socs5, Myo9a, Sort1, Doc2b, Aldh1a2, Spred2, Nup93, Lypd1, Eci2, Sdk1, Fmnl2, Rusc1, Ankhd1, Yju2, Sema6d, Slc25a25, Nbl1,
Grik1, Ddx4, Hnrnpf, Foxred2, Ptk2b, Otx1, Rxra, Ncoa3, Eif4enif1, Atp23, Zfp521, Ptprs, Atl3, Acly, Wsb2, Prdx5, Nrg3, Rnf149, Prdm2, Phlda1, Tubb2b, Samd1, Galnt1, Nol4l, Zdhhc14,
Wasf3, Carm1, Fibcd1, Phactr3, Cnksr2, Isoc1, Slc25a15, Ubxn6, Cdca2, Sema3f, Foxn2, Notch3, Tcerg1l, Vamp7, Sbk1, Nlrp1b, Ythdf3, Elk4, Rmnd5a, 5730507C01Rik, Cbr1, Jtb, Vdac3, B3galnt2, Nat3,
Bhlhe23, Tmem63b, Acot5, Upp1, Fbxl17, Ptprt, Coro1c, Fcho1, Ptpn11, Fndc10, Rnf2, Paxip1, Pank4, Kcnb1, Ikzf2, Inip, Ppp1r1b, Atf2, Rb1, Panx2, Klf15, Tjp2, Nefm, Dock10, Fam78b,
Phf7, Pgap1, Twist1, BC046404, Dagla, Kcng3, Mn1, Ephb1, Rn4.5s, Dnah6, Amfr, Abca2, Lhx9, Thrb, Cobll1, Dynlt1f, Srcin1, Semg1, Coa8, Aldoart1, Glis1, Nova1, Caprin2, Foxq1, Slamf1,
Cep95, Spata1, Fhl3, Radil, Mtmr1, Morf4l2, Angpt4, Fgfrl1, E2f1, Pld2, Anapc11, Adrb1, Skil, Ppm1e, Cnot6l, Dipk2a, Slc38a1, Ankrd6, Trp53i13, Haus8, Nup62, Ryr2, Tnik, Fasn, Uap1,
Ppp4r2, Mpped1, C1ql1, Ctsg, Ing5, Kifc3, Des, Necab2, Snx8, Mynn, Atf5, 4930526I15Rik, Amigo1, CCL21C, Rnf126, Mmrn2, Mapre1, Hacl1, Fam120a, Or8u9, Ube3d, Nphp4, Pebp4, Cdh2, Rbm27,
Actrt1, Cnp, Ocstamp, Mef2a, Lemd1, Ark2n, Prss35, Nhsl3, Shmt2, Epas1, Dusp10, Htr2c, Slc35g1, Grpel1, Tcf7, Lrrc42, Aldoa, Wnt9a, Camta1, Mrps16, Pcsk2, Ran, Ptbp3, Kif26a, Slc35e1,
Adcy1, Fubp3, B4galnt2, Ell, S100pbp, Zbtb25, Plppr1, Eml5, Mtcl1, Gabrb2, Lgals7, Ate1, Rnf103, Cops8, Slc30a3, Sp3, Skor1, Hspe1, Ammecr1, Mrpl14, Sp9, Igf2, Scaf1, Igfbp2, Arsg,
Nme8, Penk, Zfp292, Nol7, Slc4a7, Snx21, Senp7, Slc35a5, Fndc5, Gtpbp6, Patl1, Dll1, Slc29a4, Itgb1, Rps5, Hbb-b2, Pthlh, Crtac1, Il3ra, Zbtb33, Stau2, Arhgdia, Nr2f6, Gmeb2, Fads2,
Tmem116, Dcaf4, Dlg3, Clybl, Fbn2, Cyp4f17, Arl2, Zfp384, Zfp382, Rab9b, Dnajb4, Mettl3, Ttll11, Uhrf1, Caskin2, Rbbp6, Cluh, Crebzf, Foxo1, Mapk8, Rragd, Ccdc85c, Bcan, Atg12, Rictor,
Atp2c1, Spice1, Pygo1, Iqcb1, Sall3, Apba1, Rras, Napg, Slc7a6, Sct, Rabggtb, Mucl2, Ace, Tmcc1, Akap8, Fyttd1, Igfbpl1, Chsy3, Slc25a14, Brap, Or5p57, Epb41, Mgll, Ypel3, Sack1d,
Slc2a12, D5Ertd579e, Abcc1, Lad1, Mta1, Elovl2, Cadm1, Rfx7, Crlf3, Kbtbd2, Acvr1, Serp2, Fbxo31, Kcna1, Hmgb3, Neurl1b, Onecut2, Trappc3l, Bsn, Tmtc1, Pusl1, Brwd1, Fcgrt, Prr3, Pdgfa,
Rfxap, Stac, Bbln, Trpv4, Ctdspl, Bcar1, Anln, Fam221b, Ensa, Ncln, Shtn1, Pbx3, Ap2a2, Spsb3, B4galt5, Dnajc5, Mettl27, Dclk2, Lrrn2, Vmn1r40, Mmgt2, Macrod2, Eml2, Sh3rf3, Tll1,
H2AFB1, Tfdp1, Crebbp, Smarcd3, Pigp, Capza2, Cep192, Cyp46a1, Tomm22, Faah, Adora1, Kdm2b, Rnf170, Ap1ar, Tmem268, Col5a1, Fscn3, Prkar2b, Zc3h8, Mfap3l, Pxn, Phtf2, Qser1, Dlgap3, Dap3, Ncor2,
Slc4a11, Ripply2, Tnk2, Pigt, Ptpn12, Ppp1r9a, Foxr1, Fgf3, Ache, Hpcal4, Foxp1, Map3k1, Nrn1, Fhdc1, Ino80, Cadm4, Slc35h1, Trp73, Dap, Gls, Atp2a2, Kras, Pde4dip, Cbl, Marchf6,
Rnf144a, Stc2, Rap2a, Lrp6, Il4i1b, Adad1, Serpinb8, Igsf8, Pias4, Klhdc8a, Otud1, Get4, Grsf1, Rab3d, Tle1, Ldlrad4, Tmeff1, Lifr, Stag1, Tead3, Synpo, Fzd8, Gatad2a, Cebpb, Ajap1,
Ctdnep1, Arrb1, Sumo2, Stox1, Cse1l, Ano3, Vgf, Ctdsp2, Fgfr3, Akirin1, Gsg1l, Dock8, Alx4, Ssbp3, Nmt2, Rif1, Dlk2, Slc6a6, Mrpl40, Rab33b, Zdhhc18, Hmga2, Chic2, Nab2, Plin1,
Hmga1, Unc13a, Msc, Mrpl57, Ufl1, Ptges, Bag4, Dop1b, Setd3, Kcnd2, BC048644, Triqk, Dpy19l1, Adra2a, Gnaq, Tas1r1, Sestd1, Txndc16, Map3k5, Suv39h1, Plod3, Pip4k2b, Pde1c, Mrps6, Acap3,
Scn8a, Btd, Heg1, App, Rasl12, Abcb4, Fzd9, Rrp8, Or4f14d, Serinc1, Aurkaip1, Cep70, Tmem38a, Smap2, AI316807, Trrap, Ccdc112, Pde10a, Ap3s1, Nin, Bbx, Klf13, Ccl21b, Cdyl, Gadd45b,
Bnc2, Phip, Rab35, Wdr26, Stk25, Serbp1, Usp28, Plekhf1, Selenon, Trpm7, Gpx4, Prr5, Tshz1, Rfwd3, Spred1, Ccdc142, Reep3, Acot2, Mdga2, Fam76a, Tmem74b, Tpbg, Dcaf10, Dnmt3a, Jag2,
Piezo1, Zbtb7c, Atp1a1, Kctd3, Ppa2, Bend3, Gja3, Dok7, Emid1, Mmp15, Hoxa4, Mmp14, Mavs, Mier2, Sugp2, Plec, Adra1d, Ltap1, Mmp17, Pfn2, Numbl, Neurl1a, Dyrk1a, Gtf2e2, Mmd2,
Plekha1, Tulp4, Mxd4, Lypla1, Kansl1, Gcc1, Bcl11a, Scaf11, Ube2d3, Zdhhc5, Nkx6-1, Sin3a, Ltbp4, F3, Ccdc92, Macir, Kcnd3, Cyp2c68, Ralyl, Pou3f1, Or4c3d, Slurp1, Ptgr3, Scube1, Fem1c,
Ptpn1, Smad9, L3hypdh, Ppp3cb, Rab1b, Fkbp5, Ints15, Stx6, Ddhd1, Col23a1, Snord116l1, Rps27a, Plb1, Gps1, Tbc1d5, Med26, Maff, Ftl1, Dynlt1c, Zfp428, Gclc, Acbd4, Mpped2, Tmem151a, Nedd4l,
Zbtb12, Hipk2, Arnt2, Rheb, Nr2f2, Grk6, Ccser1, Slc19a2, Prkag2, Timeless, Wwp2, Bptf, Zfp618, Rab36, Dlgap4, Sack1g, Nat9, Josd1, Zbtb1, Jph3, Or2o1, Nuak1, Nwd2, Igdcc4, Lax1,
Fxr1, Cobl, Epc2, Slf2, Rab12, Impa2, Taok1, Mylk2, Igf1r, Grin3a, Ttc3, Neurod1, Ift25, Rlig1, Cfap100, Dtnb, C1qtnf4, Tmem267, Nectin3, Or13a21, Cdyl2, Cdc42bpa, Dynlt1a, Pde4a, Cilp2,
Ephx2, Map4k4, Tmem44, Mmp25, Rbbp7, Cyp2c66, Gng10, Nrbp1, Matcap1, Dock7, Rnf40, Tsen15, Foxo3, Sirpa, Foxd3, Cyp1a1, Ldlrad3, C9orf72, Bpifb3, Tcf7l2, Miga2, Bicdl1, Caskin1, Gemin7, Sh3gl1,
Arpc5, Imp3, Hbb-b1, Hspa14, Itprid2, Ttl, Brk1, Htr6, Zswim6, Fktn, Ebf3, Gprin1, Dusp23, Ark2c, P3h3, Maneal, Bag5, Mon1a, Cacna2d3, Gpc5, Alg5, Irs2, Dnajc11, Rrbp1, Slc35f3,
Prkcd, Pofut1, Myc, Arc, Ccdc92b, Nanos1, Brat1, Me1, Ldb1, Cnot9, 5031439G07Rik, Pnck, Cers6, Slc4a4, Tsen54, Chd1, Brsk2, Sccpdh, Mapk3, Lbh, Rita1, Cbx7, Med14, Palm, Fus, Ilf3,
Col1a2, Pds5b, Mdm2, Ugcg, Kdm4b, Hspd1, Chd7, Arhgef1, Sh2b1, Yeats2, Usp25, Ppp6r2, Col27a1, Gpr137c, Zfp365, Podxl2, Fst, Mettl25b, Rps10, Rhbdf2, Gabra4, 4933409G03Rik, Lhfpl5, Cmip, Cfap119,
Tifa, Unc119, Hlx, Yae1d1, Lmo4, F12, Asxl3, Polr1d, Usp43, Or6x1, Tbc1d10a, Enpp1, Dbndd2, Ankrd28, Cracdl, Man1a2, Hpcal1, Atp11c, Slc20a2, Fgf16, Ccl28, Wnt2, Hoxb7, Tle3, Tent4a,
Noc3l, Xpot, Ctnnbip1, Gng5, Micu1, Atp9a, Boll, Ppp2r5c, Sipa1l1, Epha8, Gmeb1, Zcchc14, Ppp1r14b, Syn1, Tlcd1, Ube2e2, Kremen2, Htr5b, Tmem215, Akap14, Sypl1, Farp2, Kmt2c, Orai2, Ppp1r3f,
Nudt6, Rps2, Gnao1, Mbp, Lamc1, Rad51c, Zbtb46, Scap, Tgif2, Cadps2, Dbx2, Lrrfip1, Tgfbr2, Bora, Cbarp, Scarb1, Slc25a1, Pgm2l1, Gpam, Ppp1r13l, Scd1, Rcor1, Pabpc1, Hs6st1, Chmp3,
Pgd, Aff4, Slc11a2, Cltc, Kcnmb4, Nptx1, Rtkn2, Zbtb8a, Sertad4, Tomm70a, Nudt11, Ptpn5, Efna5, Prdm6, Dscam, Cldn10, Nt5dc3, Lrig3, Mapk8ip1, Try10, Xrn2, Sun2, Egln1, Ptp4a2, Ero1a,
Cdk14, Fam81a, P4hb, Tlk1, Zfp664, Pitx1, Drd4, Skint9, Erp29, Sox3, Tor1b, Mtus2, Egr1, Cacna1b, Mettl21a, Cimap3, Kcna3, Gsc, Zfp217, Tmem60, Cog3, Elavl2, Vtcn1, Tmprss11a, Pomp,
Eif3g, Cacna1d, Ube2r2, Runx1, Ubald1, Trim59, Ubtd2, Id4, Brd4, Hoxa2, Commd10, Adora2b, Arl1, Ppan, Abcc4, Clic4, Gm6812, Foxg1, Rbfa, Asf1a, Sf3b2, Arhgef7, Nudt10, Rasgef1b, Dnmt3b,
Tns3, Rfng, Stim2, Kdelr2, Irf2bp2, Vwa1, Zmym5, Hyls1, Cycs, Rnf19a, Sema6b, Mbd2, Trim44, C80913, Gm4925, Crot, Usp45, Zfp800, Klf2, Nfyb, Mxd1, Slc25a33, Isg20l2, Pfkp, Cbfa2t3,
Rcsd1, Usp20, Atp8a1, Ccdc102a, Rest, Mob3a, Rps6ka3, Agtpbp1, Tmem201, Src, Fbxl14, Lrfn4, Pum2, Kdm5d, Pip5k1c, 6030498E09Rik, Pradc1, Shisa6, Clmn, Tmem123, Actrt3, Celf4, Kcnq4, Mtmr12, Mbnl3,
Gse1, Cdkn2c, Ccdc106, Dync2i2, Kdr, Hhipl1, Rab8b, Creld1, Pygl, U2af2, Pdgfra, Smg7, Rgs10, Kdm5c, Stx16, Fbxl20, Jade1, Diaph1, Armc6, Irf1, Tpm4, Nab1, Dpm1, Fbxo5, Egln2,
Cphx1, Ubb, Stim1, Brpf3, Bambi, Fbxl5, Kcnab2, Adamts14, Or6c33, Git1, Slc16a11, Bcorl1, Rdh13, Plcl2, Cmas, Hnf1b, Gemin5, Vstm2b, Kctd6, Fap, Ptprg, Hmgn2, Fam117b, Faap100, Tbkbp1,
Marveld2, Lin54, Memo1, Kctd13, Satb1, Tmem50b, Spata2l, Prdm15, Polr1g, Camk2b, Nckap1, Rimklb, Gpr27, Crtc3, Nfix, Fam89a, Slc25a44, Rprml, Eid1, Rbm10, Otulin, Gnas, Khsrp, Ankrd13b, Med13l,
Ppp2cb, Snx9, Tet2, Hes2, Kcnn2, Btg1, Tnfaip8l3, Ccl21e, Msl2, Rasl11b, Fam241a, Blvrb, Rap1b, Dock6, Rock2, Tpm1, Mapk1ip1l, Ssbp2, Tle4, Ms4a20, Pdia5, Nicol1, 2310022B05Rik, Rgmb, Adgrl3,
Gadd45gip1, Fcho2, Cacna1h, Ccdc6, Ranbp9, Pdp1, Cstf2, Or5al5, Ppp4r1, Hmga1b, Pik3cb, Nup133, Gen1, Pafah1b2, Pacsin1, Trim33, Smim14, Slc25a28, Prkcz, Nrg1, Chaf1b, Snord116, Cdkn2aip, Mapk6, Psap,
Zfp236, Plxna1, Gas1, Garem2, Hook3, Phf21a, BC005764, Crtap, Ptk2, Lepr, Slc5a3, Elf1, Prmt2ip, Tmem245, Crmp1, Maz, Afap1l1, Dynlt1b, Zfp316, Bmpr2, Htr2a, Kremen1, Ntrk2, Clcc1, Pknox1,
Sft2d1, Slc24a4, Dolk, Xpnpep1, Macrod1, Nrg4, Tmem200a, Elp5, Zc3h15, Baiap2, Tmem229b, Kazn, Otop2, Iqsec3, Igf2r, Jhy, Atxn3, Anapc5, Ebf4, Dis3, Slit2, Tmem131l, Cacna2d2, Ywhah, Tspan17,
Cd47, Zxdc, Acad10, Taf4, Ccnf, Hectd2, Foxf1, Brwd3, Hivep2, Prpsap2, Nubp2, Trmt2a, Eif3j1, Or1e1, Pdzd8, Htr7, Vta1, Magi3, Afg2a, Atp11b, Cenpb, Foxk2, Zyg11a, Lpin2, Ctnnb1,
Ints13, Ralgds, Akt1, Foxe1, Zdhhc21, Mrpl34, Ubald2, Scn5a, Atxn7l3, Bltp2, Ehmt2, Slc4a2, Tex14, Frmd6, Spsb1, Vcf1, Lrp5, Actg1, Rps6ka1, Abhd6, Mpdz, Ap5s1, Gng12, Sh2d1b1, Mboat2,
Bri3, Prickle1, Ica1l, Actn4, Snx11, Zfp36l1, Jmjd1c, Unkl, Skap2, Zfp318, Rassf3, Sec16a, Yipf2, Entrep2, Pibf1, Nol12, Galnt2, Ccdc9, Or2t45, Asb8, Syn2, Lbx1, Stap2, Herc6, Stk3,
Rela, Slc1a2, Katna1, Six6, Ssbp4, Septin11, Nup188, Fgfr1op2, Kdm2a, Kdm3a, Eid2b, Zfp788, Ccl21f, Mogs, Tmf1, Atp6v0a2, Ppp1r13b, Phlda2, Fbxw21, Piezo2, Recql, Col11a2, Zfp777, Ddias, Atxn2l, Rsph1,
Tob1, Arid1b, Tuba1b, Itpk1, Arap2, Rangap1, Mat2b, Ism1, Maob, Rab11fip1, Fntb, Pou4f1, Cebpa, Zfp516, Wnt7a, Kcnk2, Kcnt1, Dpy19l3, Flt1, Cdk5, Tnfaip8l1, Ide, Aftph, Tnmd, Smad2,
Cds1, Phf19, Insig1, Cabp7, Cacna1a, Ddx6, Ypel2, Pla2g2d, Prdm16, Tbx2, Slc16a6, Cpne2, Taf5
